Organism: Homo sapiens
Source: miEAA, GO Annotations indirect mature

microRNAs (70):
- hsa-miR-526b-5p
- hsa-miR-3664-5p
- hsa-miR-1307-3p
- hsa-miR-6501-5p
- hsa-miR-504-3p
- hsa-miR-1237-3p
- hsa-miR-891a-3p
- hsa-miR-204-5p
- hsa-miR-30b-5p
- hsa-miR-181d-5p
- hsa-miR-186-5p
- hsa-miR-760
- hsa-miR-4638-5p
- hsa-miR-1248
- hsa-miR-298
- hsa-miR-143-5p
- hsa-miR-1267
- hsa-miR-4667-3p
- hsa-miR-215-5p
- hsa-miR-1304-3p
- hsa-miR-4755-5p
- hsa-miR-367-5p
- hsa-miR-218-5p
- hsa-miR-192-5p
- hsa-miR-374a-5p
- hsa-miR-451b
- hsa-miR-520d-5p
- hsa-miR-4789-5p
- hsa-miR-335-5p
- hsa-miR-26a-5p
- hsa-miR-3652
- hsa-miR-30d-5p
- hsa-miR-6794-3p
- hsa-miR-6890-3p
- hsa-miR-3135b
- hsa-miR-5693
- hsa-miR-6806-5p
- hsa-miR-524-5p
- hsa-miR-3944-5p
- hsa-miR-6499-3p
- hsa-miR-4430
- hsa-miR-4772-3p
- hsa-miR-1470
- hsa-miR-4446-5p
- hsa-miR-1281
- hsa-miR-642a-5p
- hsa-miR-122-5p
- hsa-miR-6741-3p
- hsa-miR-30c-5p
- hsa-miR-6791-3p
- hsa-miR-5006-3p
- hsa-miR-324-3p
- hsa-miR-30a-5p
- hsa-miR-5193
- hsa-miR-484
- hsa-miR-6868-3p
- hsa-miR-744-3p
- hsa-miR-4468
- hsa-miR-4639-3p
- hsa-miR-6823-5p
- hsa-miR-181b-5p
- hsa-miR-5698
- hsa-miR-615-3p
- hsa-miR-6829-3p
- hsa-miR-7-5p
- hsa-miR-4284
- hsa-miR-3650
- hsa-miR-4423-5p
- hsa-miR-4701-5p
- hsa-miR-30e-5p

microRNA set: beta-galactoside (CMP) alpha-2,3-sialyltransferase activity (GO:0003836)
